# mystacial pad

Organism: Mus musculus
Source: Alliance of Genome Resources curated wild-type expression
Aspect: anatomical structure
Further genes annotated only to more specific terms: 2099

Genes expressed here (41):
- Ntf3 (neurotrophin 3): (TS21, knock-in reporter) PMID:8922422
- Sparcl1 (SPARC-like 1): (TS26, RNA in situ) PMID:9199668
- Lum (lumican): (TS20, RT-PCR) PMID:22115758
- Lef1 (lymphoid enhancer binding factor 1): (TS20, immunohistochemistry) PMID:22115758
- Sufu (SUFU negative regulator of hedgehog signaling): (TS20, RNA in situ) PMID:10920228
- Tnc (tenascin C): (TS20, RT-PCR) PMID:22115758
- Uchl1 (ubiquitin carboxy-terminal hydrolase L1): (TS27, immunohistochemistry) PMID:23665221
- Sox18 (SRY (sex determining region Y)-box 18): (TS20, RT-PCR) PMID:22115758; (TS20, RNA in situ) PMID:41253813
- Pax7 (paired box 7): (TS21, RNA in situ) PMID:41253813
- Cav3 (caveolin 3): (TS20, RNA in situ) PMID:10835421
- Emilin3 (elastin microfibril interfacer 3): (TS22, RNA in situ) PMID:22334695
- Lhx2 (LIM homeobox protein 2): (TS20, RT-PCR) PMID:22115758
- Prdm1 (PR domain containing 1, with ZNF domain): (TS20, RT-PCR) PMID:22115758
- Apcdd1 (adenomatosis polyposis coli down-regulated 1): (TS20, RT-PCR) PMID:22115758
- Prrx2 (paired related homeobox 2): (TS22, immunohistochemistry) PMID:11748565
- Prrx1 (paired related homeobox 1): (TS22, immunohistochemistry) PMID:11748565
- Sox21 (SRY (sex determining region Y)-box 21): (TS20, RNA in situ) PMID:41253813; (TS20, RT-PCR) PMID:22115758
- Cfl1 (cofilin 1, non-muscle): (TS23, RNA in situ) PMID:11809832
- Calb1 (calbindin 1): (TS20, RT-PCR) PMID:22115758
- Sostdc1 (sclerostin domain containing 1): (TS21, RNA in situ) PMID:22509524
- Nrp1 (neuropilin 1): (TS26, immunohistochemistry) PMID:10328887; (TS23, immunohistochemistry) PMID:10328887
- Wif1 (Wnt inhibitory factor 1): (TS20, RT-PCR) PMID:22115758
- Avil (advillin): (TS28, knock-in reporter) PMID:18160648; (TS27, knock-in reporter) PMID:18160648; 3 more
- Foxd1 (forkhead box D1): (TS21, RNA in situ) PMID:41253813; (TS20, RNA in situ) PMID:41253813
- Nefm (neurofilament, medium polypeptide): (TS25, immunohistochemistry) PMID:9828086
- Dcn (decorin): (TS20, RT-PCR) PMID:22115758
- Dkk4 (dickkopf WNT signaling pathway inhibitor 4): (TS20, RNA in situ) PMID:22115758; (TS20, RT-PCR) PMID:22115758
- Ccn2 (cellular communication network factor 2): (TS22, RNA in situ) PMID:12712324; (TS27, RNA in situ) PMID:12712324; 2 more
- Fgf10 (fibroblast growth factor 10): (TS21, RNA in situ) PMID:12615071
- Thsd4 (thrombospondin, type I, domain containing 4): (TS23, western) PMID:19940141
- Col6a1 (collagen, type VI, alpha 1): (TS24, immunohistochemistry) PMID:8853993
- Ebf3 (early B cell factor 3): (TS20, RNA in situ) PMID:41253813; (TS21, RNA in situ) PMID:41253813
- Epyc (epiphycan): (TS20, RT-PCR) PMID:22115758
- Hoxd1 (homeobox D1): (TS21, RNA in situ) PMID:11731253
- Ets1 (Ets proto-oncogene 1, transcription factor): (TS22, RNA in situ) PMID:15541767
- Sox13 (SRY (sex determining region Y)-box 13): (TS22, knock-in reporter) PMID:30638933
- Meis2 (Meis homeobox 2): (TS21, RNA in situ) PMID:41253813; (TS20, RNA in situ) PMID:41253813
- Fam181b (family with sequence similarity 181, member B): (TS21, RNA in situ) PMID:26407640
- Pax6 (paired box 6): (TS26, western) PMID:22811268
- Lama3 (laminin, alpha 3): (TS25, RNA in situ) PMID:7665604
- Nr2f2 (nuclear receptor subfamily 2, group F, member 2): (TS22, RNA in situ) PMID:15541767

Identifier: EMAPA:36704
Parent terms: part of skin
Child terms with annotated genes: vibrissa (2127)
